Set: A2780 OVARY TenPx14
Species: Homo sapiens
Database: Enrichr library CCLE Proteomics 2020
Set type: proteins with high abundance in a cell line or tissue by mass spectrometry
Resource: https://portals.broadinstitute.org/ccle

Genes (640):
PSPH RTN2 ZNF436 SRGAP2 LRRC31 IQCB1 RANBP3 SNCG CPT1C WNK3 RSU1 FHL3 SHC1 WWC2 KHNYN ROGDI SOCS2 PSMC6 VDR RAD17 MCMBP ZNF653 CBL PER3 CDK1
PSMC3 HGF CFAP418 GSTM1 SREK1 SECISBP2 NCAM2 RPL23 POMP NUDT10 FAM222B ZNF816 LUC7L DIXDC1 VPS26C GALNT8 ZNF580 RIOK2 FZD2 XAF1 JPH3 VHL SHOX2 ZNF593 NTAQ1
COLEC12 ZCCHC10 PHC1 GANC CCDC66 ELFN1 SLC35G2 EEF1AKMT2 MEIS1 RNF25 LIN28A ZXDC PRICKLE3 ANP32E ORC6 MAP2K4 CCDC77 EPOP SERPING1 MSRB3 FBN2 CHGA ZFTA PRR3 SMYD5
DDI2 ARL6IP4 FRA10AC1 INTS6L PCM1 NT5C2 NAT9 THBS3 RAB28 ZCCHC3 HACE1 TBX2 NHEJ1 C3orf38 GLI1 ZNF532 LIAT1 MAGED4 GNPNAT1 ZBED8 RBPMS2 SIK2 KSR1 EPHA3 PYGM
ACBD6 AKNA HEMK2 CHD1L IPO9 SIAH1 CRISPLD2 ELAC1 BORA CLTA CAMK1 PARP14 SPRY2 ELK1 DNAJC16 MME CT47A1 CEP164 SAE1 TDRD3 GREB1L RIMS2 NFATC4 PSMD5 HOOK3
USP8 SH3BGRL UBE2E1 ACTN3 UBFD1 UBE3A BTN3A2 DCUN1D4 UBQLN3 TRIM71 PCK2 KDM6B OFD1 NAB2 QRICH1 HBG2 BAX PTPDC1 GOT1 TRIM21 ATG12 SELP C1orf198 DLX2 KDM3B
TCERG1 ZNF92 PSAT1 E2F5 KREMEN2 FOXG1 BBS4 NHSL2 CA14 CNOT9 ARSG PGGT1B TNRC6B BCL9 SEMA6B CARS1 XAGE2 CNOT3 FILIP1L EYA1 SLF2 TMA16 CRABP1 NSMF DACH2
CCSER1 DTD1 EGLN1 NATD1 NEDD4 ADAMTS15 TIGAR GARS1 CARD17P SH2D4A ADGRB1 TRMT44 MEF2A RCOR3 HAUS2 DLX6 ARID3B PPP2R3B CAMSAP1 BTAF1 NAA16 CPNE7 XPA ZNF195 CEP72
ID4 RPS17 TCHP HAND2 UBA3 GBP3 INPPL1 PRKD3 CRK VPS36 CRABP2 ATF4 AVL9 UBP1 UBL5 SH3BGR RPAIN LRCH3 STK33 BST2 YARS1 MITD1 LIPA GGNBP2 HRC
CTPS1 RPAP1 CPAP GPC3 ZFP64 UBLCP1 C1QL1 INPP5E TBC1D12 GLOD4 CHORDC1 GYG2 PDGFRA CDO1 NR2C1 ROBO2 GPATCH2 KLK7 DDHD1 ONECUT2 COL4A6 THOP1 RCOR2 TSLIG1 ESPNL
DMD SEMA3D IFT88 ZBTB12 SDE2 IFI35 CECR2 CTDP1 SEMA4C TDRP AP4S1 TMEM231 PARP10 CASP3 IL15RA RPS19 POLR3GL CALD1 ABI2 CCDC60 WARS1 GLI2 DNASE2 FBXL4 FAM133A
RNF115 RNASEL NUDT5 PHF21A SNX12 HMBS ZMYM3 TNNI3K DUSP6 POGZ SNAPC5 CFH MUTYH STAT1 TAGLN GSPT2 TBK1 NUTF2 HHIP MAP2K6 FBXL19 CPNE8 COL26A1 AQP1 IFIT5
RPA2 BID COLEC11 TBX1 OGG1 DTWD1 FAM193B SOX12 UBQLN4 COL6A3 SLC25A33 SPAG7 MALT1 MUC17 TBCE BABAM2 PSMC5 MIIP BDP1 FAM133B RABL6 STK25 SARS1 PHGDH TXLNG
APOL3 FAM13A ZNF428 IFIT3 USP32 PCOLCE2 WASH6P MAPKAPK5 KDM5C ARHGEF11 PZP S100A13 SERPINF2 ARHGEF2 ATF6 SCAPER MLLT10 AIDA GSTCD DISP1 ARHGAP8 DLX1 CXXC4 KCTD20 UBE2E2
PSMB9 CEP78 FBXO4 FLYWCH2 SRSF5 EYA4 IARS1 CNOT8 CCDC8 PPFIA3 DOK1 ARMC9 SPRY1 ITSN1 CDK3 RNF4 MEST SNF8 ARIH2 ABL2 DDR2 SRSF11 MAF RAB39B OTOA
TGIF1 EIF4G3 CEP104 DOCK1 VPS25 SPAST PAX2 SEMA6A MEOX2 ZC2HC1A CACNA1F GLMN PTP4A2 RNF8 SCLY APOC3 INVS DVL2 COMP LZTFL1 RNF31 PATL1 FZD7 PSIP1 PLEKHM3
MAB21L1 RAB3GAP1 RIN1 CASP1 IRF9 SNX16 AMBP OARD1 GTF2E2 GKAP1 AP3S2 TNRC6C PPP2R2B MAP7D2 UBL7 KDM5D CNN1 NFX1 PSMC1 NMI PNISR ASPHD2 VCL TCEA1 WASF3
BTN3A1 SNCB NACA4P NAE1 RIMOC1 ZBED5 ADO CASP8 LUC7L2 RAD54L2 ENO3 C2orf72 ATG5 PSME2 ARSB RBPMS DOLK FBXO46 SALL4 SENP6 FERMT2 BRSK1 ZNF771 CNOT1 CACYBP
CLASP2 CNN2 LRIG2 ZNF12 DHPS DYNLT2B ADAMTS3 NTS CCDC102B LAP3 IFIT1 BLOC1S6 CRPPA SLIT2 AKAP10 PSMC4 SESN2 XPO4 KCP TENT2 SMARCAL1 STRN4 RNF214 SEPSECS PCNX1
ALX1 EXTL2 CYP3A4 ERF CDIN1 UBE2L6 EP300 ZNF217 INA SLF1 PAPSS1 DUSP12 CARD16 LIN28B KANK4 ORC3 ECE2 FAM32A CEP192 HLA-B EEF2KMT TLNRD1 PHLDB1 TRAF5 HSPBAP1
MEX3C ZNF808 ACBD7 GSTA4 PLAGL2 HDHD2 SPRY4 COPS7B TSEN15 CDPF1 UBE2K FNTA CDKN1A PELI1 CDH10 OLFM3 TBKBP1 TMEM176B PHF23 NEK9 IFRD1 AMER2 BLOC1S4 C9orf85 PAFAH1B3
CADM2 PSMD7 ZC3HC1 PDE4D TUT4 CDC34 RPS20 ITGA1 DCPS RPS10P5 DRG1 EIF1AX DENND2B MTF2 TSPAN6 DIMT1 FAM193A CAP2 PRKG1 ITGAV KIF2A GPM6A RWDD3 CEP44 NEMF
CCSAP TEAD4 TBC1D5 CHMP2B VCY AMMECR1L ANKZF1 GTF2E1 GCFC2 DCLK3 TTC28 ARHGEF40 ZFHX3 RPS15 NQO2 DNM1L LDB1 HECW2 GTPBP2 TRMT13 PHOX2B ROR2 PCDH19 POSTN ZSCAN25
GLRX2 RBMS3 ARPIN SHC4 TGS1 PPP2R2A MAML3 GBP1 ZNF566 MYO3A SSB GFAP CKS1B ADGRL1 RAB3GAP2 IRF1 NARS1 TXNDC16 POU3F3 ZC3H15 C21orf91 KLHL42 HSPA4 SLC7A2 ARNT
GCG RAB6C RMDN2 SIRT1 TSPYL2 RFXANK IFT140 RTF1 PIF1 LMO4 SUFU TIA1 ATN1 RLIG1 PARP9 ARHGAP28 ANGEL2 UGGT2 PARG OGA NUDT11 ARID3A UBE2R2 PAFAH1B2 SLC2A3
DZIP3 MPPED2 EIF4ENIF1 PPP1R14A IGSF10 S100A1 IFT43 WDR19 MUM1 METTL13 SIX2 CPNE5 GAS2L1 ZNF672 ZIC5
